# histone H4K20me3 reader activity

Organism: Mus musculus
Source: Gene Ontology annotations
Aspect: molecular function
Evidence codes: IDA direct assay; IMP mutant phenotype

A histone reader that recognizes a histone H4 trimethylated at lysine 20.

Genes annotated directly (1):
- Pwp1 (PWP1 homolog, endonuclein): enables, IDA PMID:25335925; IMP PMID:25335925

Identifier: GO:1990889
Parent terms: is a histone H4 reader activity
